microRNA set: GCSHP3
Species: Homo sapiens
Database: miEAA, NPInter mature

microRNAs (13):
hsa-miR-452-3p, hsa-miR-494-3p, hsa-miR-140-3p, hsa-miR-485-3p, hsa-miR-6884-5p, hsa-miR-495-3p, hsa-miR-409-5p, hsa-miR-302a-3p, hsa-miR-5195-3p, hsa-miR-335-3p, hsa-miR-28-3p, hsa-miR-665, hsa-miR-5688
